Disease: Chuvash erythrocytosis
Species: Homo sapiens
Database: DisGeNET, all sources
UMLS: C4749274
Class: Disease or Syndrome

Score 0.1 to 0.3 (1):
VHL

Score below 0.1, mostly text-mined (16):
- EPO (erythropoietin)
- HIF1A (hypoxia inducible factor 1 subunit alpha)
- EPAS1 (endothelial PAS domain protein 1)
- PRKN (parkin RBR E3 ubiquitin protein ligase)
- MUL1 (mitochondrial E3 ubiquitin protein ligase 1)
- CBLL2 (Cbl proto-oncogene like 2)
- ACO1 (aconitase 1)
- APOB (apolipoprotein B)
- EDN1 (endothelin 1)
- JAK2 (Janus kinase 2)
- VEGFA (vascular endothelial growth factor A)
- SOCS1 (suppressor of cytokine signaling 1)
- SETD2 (SET domain containing 2, histone lysine methyltransferase)
- EGLN1 (egl-9 family hypoxia inducible factor 1)
- HAMP (hepcidin antimicrobial peptide)
- TCHP (trichoplein keratin filament binding)
